# dopamine receptor binding

Organism: Homo sapiens
Source: Harmonizome dataset GO Molecular Function Annotations 2025
Set type: molecular function
Association: gene-molecular function associations from curated gene annotations
Measurement: association by literature curation

Interacting selectively and non-covalently with a dopamine receptor. (Gene Ontology, GO_0050780)

Genes (10):
- ARRB2 (arrestin beta 2)
- CAV2 (caveolin 2)
- CLIC6 (CLIC family member 6)
- DNAJC14 (DnaJ heat shock protein family (Hsp40) member C14)
- GNA12 (G protein subunit alpha 12)
- GNA13 (G protein subunit alpha 13)
- GNAI1 (G protein subunit alpha i1)
- GNAS (GNAS complex locus)
- LLGL1 (LLGL scribble cell polarity complex component 1)
- VPS35 (VPS35 retromer complex component)

Link: http://amigo.geneontology.org/amigo/term/GO:0050780
